Organism: Homo sapiens
Source: Harmonizome dataset DisGeNET Gene-Disease Associations
Set type: disease
Association: gene-disease associations curated from genetic association studies
Measurement: genetic association by data aggregation from genome-wide association and other genetic association studies

Genes (14):
- ALDH4A1 (aldehyde dehydrogenase 4 family member A1)
- GLDC (glycine decarboxylase)
- PRODH (proline dehydrogenase 1)
- MCCC2 (methylcrotonyl-CoA carboxylase subunit 2)
- SLC6A19 (solute carrier family 6 member 19)
- SLC6A20 (solute carrier family 6 member 20)
- SLC6A18 (solute carrier family 6 member 18)
- ACADM (acyl-CoA dehydrogenase medium chain)
- PCCB (propionyl-CoA carboxylase subunit beta)
- PCCA (propionyl-CoA carboxylase subunit alpha)
- IVD (isovaleryl-CoA dehydrogenase)
- AMT (aminomethyltransferase)
- SLC36A2 (solute carrier family 36 member 2)
- GCSH (glycine cleavage system protein H)

Gene list: Hyperglycinuria (Disorder)
Link: https://www.disgenet.org/browser/0/1/0/C0543541
